Pathway: Excitatory Neural Signalling Through 5-HTR 4 and Serotonin
Species: Mus musculus
Database: PathWhiz, Enrichment Map gene sets
Identifier: PW000441
Note: members projected from human orthologs

Genes (6):
Htr4, Creb1, Gngt1, Prkacb, Gnb1, Ppp1ca
